# abnormal cumulus expansion

Organism: Mus musculus
Source: Mouse Genome Informatics, Mammalian Phenotype annotations of single-gene genotypes

anomaly in the ability of the cumulus cells to synthesize and accumulate hyaluronan into an extracellular matrix (ECM), which provides an essential microenvironment for oocyte fertilization; this expanded ECM binds the oocyte and the cumulus cells together, protects the oocyte from the proteolytic and mechanical stresses during extrusion, and allows sperm binding, penetration, and fertilization

Genes whose perturbation gives this phenotype (2):
- Ptger2 (prostaglandin E receptor 2 (subtype EP2)): Ptger2<tm1Sna>/Ptger2<tm1Sna> PMID:9751056
- Ptgs2 (prostaglandin-endoperoxide synthase 2): Ptgs2<tm1Unc>/Ptgs2<tm1Unc> PMID:10342859

Further genes annotated to more specific terms (6):
- Ambp (alpha 1 microglobulin/bikunin precursor)
- Bmpr1b (bone morphogenetic protein receptor, type 1B)
- Efna5 (ephrin A5)
- Pabpc1l (poly(A) binding protein, cytoplasmic 1-like)
- Ptx3 (pentraxin related gene)
- Tnfaip6 (tumor necrosis factor alpha induced protein 6)

Identifier: MP:0009373
Synonyms: abnormal ovarian cumulus expansion; abnormal ovarian cumulus growth
Parent terms: is a abnormal ovarian folliculogenesis
Child terms with annotated genes: absent cumulus expansion (5); increased cumulus expansion (1); decreased cumulus expansion (1)
